primary biliary cirrhosis
Homo sapiens, Harmonizome dataset DISEASES Text-mining Gene-Disease Association Evidence Scores

A liver cirrhosis characterized by chronic and slow progressive destruction of intrahepatic bile ducts. (Human Disease Ontology, DOID_12236)

Set type: disease
Association: gene-disease associations from automated text-mining of biomedical literature
Measurement: association by text-mining

Genes (261):
ALPP, ALPG, ALPL, SP100, OGDH, DLAT, SEPSECS, GOT1, GGT1, PDHX, ALB, GOT2, ABCB4, CD79A, SLC4A2, NR1H4, F2, GGT2P, LBR, LSM14A, CD4, HLA-C, IL12RB2, CENPB, TNPO3,
SP140, CTLA4, DCP1A, SPIB, ABCB11, TNF, HSPG2, DLD, LSM14B, GPBAR1, CP, BGLAP, VDR, DENND1B, KRT7, PML, CX3CL1, SLC10A1, CLTC, HLA-A, MIRLET7A3, CD101, TNFSF15, IRF5, AFP,
CENPC, ICAM1, KRT19, CALCOCO2, HLA-B, FKBP2, CA2, FOXP3, TRIM21, ENAM, C4B, NCAM1, DNAH8, NR1I2, IFNA1, IL23A, HLA-DPB1, ECHDC2, CENPQ, ASPRV1, CYP7A1, PIGR, STAT4, NR1I3, ABCC3,
PTH, ENPP2, HLA-DRB1, CENPT, ABCC4, SLCO1B1, CXCR3, SIGLEC1, TGFB1, CD68, SUOX, DLST, LTF, ACTA1, DCP2, B3GAT1, CFTR, TBXAS1, ZBTB2, IL2, GZMB, PCNA, TLR3, IL2RA, TLR4,
CDKN1A, ACSM1, PDK4, SOX13, MMEL1, SLC51B, ZPBP2, KLHL12, CLPX, ASGR2, NAGS, FASLG, NAGK, GSDMB, MARS1, BTBD7, ASGR1, SLCO1B3, ATP8B1, TPR, IL1B, NOS3, CEACAM1, TNRC6A, CD1D,
PRTN3, TF, CX3CR1, SBDS, LAP3, CD40LG, MPO, CABIN1, CYP2D6, HSPD1, LEMD3, IL6, IKZF3, CD40, POU2AF1, RO60, RPS20, UTP4, CD86, TNFSF10, MIR346, RNASE2CP, UMOD, WNT2B, ABCC2,
ELANE, VTCN1, IPO13, AIRE, HFM1, KLHL7, CD80, SHBG, CLEC16A, PDCD1LG2, TGFBR2, BCHE, HMGB2, SLC50A1, SERPINA7, PRF1, COL1A1, IL10, GSTA1, MSN, BLOC1S3, TIMP1, TLR9, PEX3, C4A,
F8, NT5E, TSPO, NFKB1, NELFCD, TFF3, HLA-DRB4, APOE, IL4, PYGB, SOD2, PYGL, CIC, CLIC2, B2M, CCL19, CENPH, PPP1R12A, CARD10, CXCL10, GSTA3, DPP4, GSTA2, EPCAM, TTR,
SP3, GSTA4, PYGM, TICAM1, OTC, CDKN2A, CCL14, INCENP, EDN1, CALR, RANGAP1, CD19, NR3C1, LRRC32, OPTN, CD44, SLC23A2, CYP2D7, FN1, LY96, ALLC, IL12RB1, NEU4, CLPP, PIN4,
GNLY, SQSTM1, REXO1L1P, LST1, C1S, KCNN4, RNASE2, SLC4A4, SELE, ADAD1, SIAE, CBLIF, CD69, DMBT1, CCL21, CD1C, GCSH, CCL2, SARDH, PPARA, CBX3, PMF1, GLB1, CPAP, SNN,
HLA-DQB1, TPM1, ELOVL2, HLA-DQA1, SLC23A1, APOB, LIG3, BORA, ALPI, CCR7, KRT8
